MP_ABSENT_POPLITEAL_LYMPH_NODES
Mus musculus, MSigDB 2026.2.Mm, Mammalian Phenotype Ontology

absence of the lymph nodes which drain the legs

Exact source: MP:0009634

Members (7):
Ctnnb1, Il7, Lta, Ltb, Map3k14, Tnf, Tox
